Organism: Homo sapiens
Source: miEAA, GO Annotations indirect mature

microRNAs (490):
hsa-miR-3157-5p hsa-miR-6794-5p hsa-miR-561-3p hsa-miR-511-3p hsa-miR-4651 hsa-miR-8085 hsa-miR-6785-5p hsa-miR-4500 hsa-miR-6782-5p hsa-miR-128-2-5p hsa-miR-218-5p hsa-miR-6795-5p hsa-miR-3147 hsa-miR-361-3p hsa-miR-330-3p hsa-miR-6753-5p hsa-miR-520d-5p hsa-miR-3190-3p hsa-miR-4803 hsa-miR-215-5p hsa-miR-4284 hsa-miR-363-3p hsa-miR-377-5p hsa-miR-449a hsa-miR-3148
hsa-miR-200a-3p hsa-miR-6832-3p hsa-miR-548q hsa-miR-3978 hsa-miR-488-3p hsa-miR-507 hsa-miR-767-5p hsa-miR-6511a-5p hsa-miR-4723-5p hsa-miR-605-3p hsa-miR-1909-3p hsa-miR-6722-3p hsa-miR-6738-5p hsa-miR-505-3p hsa-miR-548s hsa-miR-548g-5p hsa-miR-1252-5p hsa-miR-372-3p hsa-miR-421 hsa-miR-877-3p hsa-miR-4731-5p hsa-miR-4726-3p hsa-miR-21-5p hsa-miR-486-3p hsa-miR-98-5p
hsa-miR-330-5p hsa-miR-524-5p hsa-miR-448 hsa-miR-6792-3p hsa-miR-519a-5p hsa-miR-3689b-3p hsa-miR-4635 hsa-miR-548d-3p hsa-miR-6749-3p hsa-miR-4632-3p hsa-miR-525-5p hsa-miR-4743-5p hsa-miR-346 hsa-miR-6754-3p hsa-miR-943 hsa-miR-137-3p hsa-miR-19b-3p hsa-miR-1229-3p hsa-miR-650 hsa-miR-6799-5p hsa-miR-3160-3p hsa-miR-8061 hsa-miR-5093 hsa-miR-452-3p hsa-miR-185-5p
hsa-let-7g-5p hsa-miR-6780a-5p hsa-let-7f-5p hsa-miR-515-5p hsa-miR-10a-5p hsa-miR-518d-5p hsa-miR-4437 hsa-miR-6769a-5p hsa-miR-6762-5p hsa-miR-3179 hsa-miR-4516 hsa-miR-3926 hsa-miR-4789-5p hsa-miR-520c-3p hsa-miR-31-5p hsa-miR-485-5p hsa-miR-4524a-3p hsa-miR-6756-3p hsa-miR-526b-3p hsa-miR-3671 hsa-miR-939-3p hsa-miR-1182 hsa-miR-940 hsa-miR-6756-5p hsa-miR-765
hsa-miR-324-3p hsa-miR-5582-5p hsa-miR-6730-5p hsa-miR-6824-3p hsa-miR-1343-3p hsa-miR-6507-3p hsa-miR-4476 hsa-miR-31-3p hsa-miR-26b-5p hsa-miR-4725-3p hsa-miR-5685 hsa-miR-4524b-3p hsa-miR-548z hsa-miR-6716-5p hsa-miR-3680-5p hsa-miR-587 hsa-miR-7977 hsa-miR-18b-5p hsa-miR-3667-3p hsa-miR-497-3p hsa-miR-4747-5p hsa-miR-6739-3p hsa-miR-302d-3p hsa-miR-3922-3p hsa-miR-34a-5p
hsa-miR-1267 hsa-miR-4777-5p hsa-miR-6779-5p hsa-miR-331-3p hsa-miR-6835-5p hsa-miR-181c-5p hsa-miR-520a-3p hsa-miR-4736 hsa-miR-221-3p hsa-miR-4260 hsa-miR-1910-3p hsa-miR-7703 hsa-miR-654-5p hsa-miR-423-5p hsa-miR-1295b-5p hsa-miR-3689a-3p hsa-miR-204-5p hsa-miR-1265 hsa-miR-548x-5p hsa-miR-520a-5p hsa-miR-6876-5p hsa-miR-412-3p hsa-miR-1914-3p hsa-miR-202-3p hsa-miR-186-3p
hsa-miR-548f-5p hsa-miR-93-3p hsa-miR-1273h-5p hsa-miR-224-5p hsa-miR-6828-5p hsa-miR-3191-5p hsa-miR-519b-5p hsa-miR-5693 hsa-miR-6733-5p hsa-miR-367-3p hsa-miR-6764-3p hsa-miR-548h-3p hsa-miR-192-5p hsa-miR-376a-5p hsa-miR-5194 hsa-miR-519c-5p hsa-miR-539-5p hsa-miR-6780b-5p hsa-miR-1207-5p hsa-miR-4287 hsa-let-7c-5p hsa-miR-4436a hsa-miR-4447 hsa-miR-876-3p hsa-miR-6798-5p
hsa-miR-128-3p hsa-miR-4764-5p hsa-miR-6764-5p hsa-miR-30b-3p hsa-miR-503-5p hsa-miR-8067 hsa-miR-6779-3p hsa-miR-32-5p hsa-miR-4441 hsa-miR-6838-3p hsa-miR-9-5p hsa-miR-3176 hsa-miR-6086 hsa-miR-34b-3p hsa-miR-3184-5p hsa-miR-6732-5p hsa-miR-4665-5p hsa-miR-519e-5p hsa-miR-1321 hsa-miR-6734-5p hsa-miR-4784 hsa-miR-6885-5p hsa-miR-6516-5p hsa-miR-4685-3p hsa-miR-455-3p
hsa-miR-2392 hsa-miR-548n hsa-miR-29c-5p hsa-miR-378g hsa-miR-1468-3p hsa-miR-651-3p hsa-miR-411-5p hsa-miR-125a-5p hsa-miR-8485 hsa-miR-519d-3p hsa-miR-30a-3p hsa-miR-211-5p hsa-miR-7160-5p hsa-miR-4789-3p hsa-miR-6499-3p hsa-miR-522-5p hsa-miR-7-5p hsa-miR-5196-5p hsa-miR-30a-5p hsa-miR-3681-5p hsa-miR-302c-3p hsa-miR-518c-5p hsa-miR-106a-5p hsa-miR-6852-5p hsa-miR-6849-5p
hsa-miR-518e-5p hsa-miR-8069 hsa-miR-3913-5p hsa-miR-5089-5p hsa-miR-523-5p hsa-miR-1827 hsa-miR-1236-5p hsa-miR-4525 hsa-miR-4738-5p hsa-miR-484 hsa-miR-23b-3p hsa-miR-181b-5p hsa-miR-520h hsa-miR-502-5p hsa-miR-5589-5p hsa-miR-6506-5p hsa-miR-6503-3p hsa-miR-15a-3p hsa-miR-548aa hsa-miR-512-3p hsa-miR-5010-5p hsa-miR-4537 hsa-miR-5695 hsa-miR-141-3p hsa-miR-514a-3p
hsa-miR-7515 hsa-miR-18a-5p hsa-miR-1276 hsa-miR-5088-3p hsa-miR-429 hsa-miR-6077 hsa-miR-1227-3p hsa-miR-194-3p hsa-miR-1279 hsa-miR-361-5p hsa-miR-541-3p hsa-miR-4674 hsa-miR-5681a hsa-miR-3136-3p hsa-miR-4786-5p hsa-miR-15a-5p hsa-miR-3171 hsa-miR-500a-3p hsa-miR-4728-5p hsa-miR-6760-5p hsa-miR-25-3p hsa-miR-128-1-5p hsa-miR-570-3p hsa-miR-4763-3p hsa-miR-593-3p
hsa-miR-661 hsa-miR-342-3p hsa-miR-6825-5p hsa-miR-186-5p hsa-miR-6783-3p hsa-miR-2467-3p hsa-miR-6721-5p hsa-miR-4531 hsa-miR-3124-3p hsa-miR-6754-5p hsa-miR-7845-5p hsa-miR-520d-3p hsa-miR-6791-5p hsa-miR-503-3p hsa-miR-608 hsa-miR-5698 hsa-miR-4274 hsa-miR-320a-3p hsa-miR-155-5p hsa-miR-6769b-5p hsa-miR-4694-3p hsa-miR-6883-5p hsa-let-7a-5p hsa-miR-6815-5p hsa-miR-20b-5p
hsa-miR-4455 hsa-miR-3190-5p hsa-miR-6893-5p hsa-miR-1185-1-3p hsa-miR-4283 hsa-miR-6835-3p hsa-miR-1-3p hsa-miR-2355-5p hsa-miR-375-3p hsa-miR-548t-3p hsa-miR-373-3p hsa-miR-6783-5p hsa-miR-1912-3p hsa-miR-4735-3p hsa-miR-4297 hsa-miR-4463 hsa-miR-139-3p hsa-miR-6739-5p hsa-miR-4668-5p hsa-miR-6508-5p hsa-miR-449b-5p hsa-miR-450a-1-3p hsa-miR-4472 hsa-miR-365a-3p hsa-miR-30c-2-3p
hsa-miR-1227-5p hsa-miR-6788-5p hsa-miR-3192-5p hsa-miR-520c-5p hsa-miR-625-5p hsa-miR-520g-3p hsa-miR-4652-5p hsa-miR-195-5p hsa-miR-323a-5p hsa-miR-6844 hsa-miR-1301-3p hsa-miR-766-3p hsa-miR-193b-3p hsa-miR-3153 hsa-miR-4252 hsa-miR-4433b-3p hsa-miR-328-5p hsa-miR-345-5p hsa-miR-4475 hsa-miR-548aw hsa-miR-4458 hsa-miR-4704-3p hsa-miR-125b-2-3p hsa-miR-548an hsa-miR-1307-3p
hsa-miR-124-3p hsa-miR-3675-5p hsa-miR-3122 hsa-miR-4257 hsa-miR-6853-3p hsa-miR-6870-5p hsa-miR-3130-5p hsa-miR-7974 hsa-miR-7109-5p hsa-miR-548av-5p hsa-miR-4425 hsa-miR-3154 hsa-miR-4716-3p hsa-miR-4434 hsa-miR-140-3p hsa-miR-887-5p hsa-miR-185-3p hsa-miR-3187-3p hsa-miR-483-3p hsa-miR-615-3p hsa-miR-548ac hsa-miR-130b-5p hsa-miR-1915-3p hsa-miR-520b-3p hsa-miR-518f-5p
hsa-miR-3650 hsa-miR-607 hsa-miR-6124 hsa-miR-4262 hsa-miR-326 hsa-miR-6513-5p hsa-miR-423-3p hsa-miR-4753-3p hsa-miR-4325 hsa-miR-4482-5p hsa-miR-200b-3p hsa-miR-1911-3p hsa-miR-4756-5p hsa-miR-3202 hsa-miR-149-3p hsa-miR-1275 hsa-miR-142-3p hsa-miR-92b-3p hsa-miR-335-5p hsa-miR-642a-3p hsa-miR-4690-3p hsa-miR-619-5p hsa-miR-6878-5p hsa-miR-1206 hsa-miR-6742-3p
hsa-let-7e-5p hsa-miR-548aj-5p hsa-miR-4271 hsa-miR-5581-5p hsa-miR-548au-3p hsa-let-7d-5p hsa-miR-6865-5p hsa-miR-873-3p hsa-miR-20a-5p hsa-miR-23a-3p hsa-miR-7106-5p hsa-miR-642b-3p hsa-miR-8060 hsa-miR-520e-3p hsa-miR-4643 hsa-miR-302a-3p hsa-miR-19a-3p hsa-miR-4270 hsa-miR-6845-5p hsa-miR-6766-5p hsa-miR-4495 hsa-let-7f-2-3p hsa-miR-100-5p hsa-miR-4422 hsa-miR-183-5p
hsa-miR-885-5p hsa-miR-200c-3p hsa-miR-548k hsa-miR-4645-3p hsa-miR-6873-3p hsa-miR-637 hsa-miR-5703 hsa-miR-302b-3p hsa-miR-4292 hsa-miR-4261 hsa-miR-4785 hsa-miR-30c-1-3p hsa-miR-92a-3p hsa-miR-3614-3p hsa-miR-514b-3p hsa-miR-3689c hsa-miR-6889-3p hsa-miR-760 hsa-miR-4760-5p hsa-miR-3150b-3p hsa-miR-302e hsa-miR-526a-5p hsa-miR-3174 hsa-miR-2861 hsa-miR-93-5p
hsa-miR-7155-3p hsa-miR-548bb-3p hsa-miR-545-5p hsa-miR-222-3p hsa-miR-4768-5p hsa-let-7i-5p hsa-miR-6731-5p hsa-miR-127-5p hsa-miR-548ah-5p hsa-miR-6845-3p hsa-miR-106b-5p hsa-miR-4739 hsa-miR-3612 hsa-miR-4691-5p hsa-miR-5000-3p hsa-miR-4489 hsa-miR-3609 hsa-miR-181a-5p hsa-miR-6867-5p hsa-miR-548at-5p hsa-miR-211-3p hsa-miR-5584-5p hsa-let-7b-5p hsa-miR-6833-3p hsa-miR-1185-2-3p
hsa-miR-374b-5p hsa-miR-181d-5p hsa-miR-16-5p hsa-miR-557 hsa-miR-491-5p hsa-miR-34c-5p hsa-miR-8054 hsa-miR-17-5p hsa-miR-6808-5p hsa-miR-15b-5p hsa-miR-7111-5p hsa-miR-548ap-3p hsa-miR-6887-5p hsa-miR-519d-5p hsa-miR-7150

microRNA set: monoubiquitinated histone H2A deubiquitination (GO:0035522)
